Stem cells, Epithelium
Mus musculus, singleCellBase

Papers: A large pool of actively cycling progenitors orchestrates self-renewal and injury repair of an ectodermal appendage
Tissue: Epithelium

Markers, PMID 31481792 (4):
Bmi1 Gli1 Lrig1 Sox2
